Organism: Homo sapiens
Source: Enrichr library Rare Diseases GeneRIF Gene Lists
Set type: genes associated with a disease
Resource: https://www.ncbi.nlm.nih.gov/gene/about-generif

Genes (111):
AHI1, AKT3, ANPEP, ARL13B, ARL6, ARMC9, B9D1, B9D2, BBIP1, BBS1, BBS10, BBS12, BBS2, BBS4, BBS7, BBS9, BMP4, C2CD3, CANT1, CC2D2A, CCND2, CDKN1C, CEP290, CEP55, CFAP410,
CFAP418, CILK1, CPLANE1, DDX59, DEL9P, DHCR7, DYNC2H1, DYNC2I1, DYNC2I2, DYNC2LI1, DYNLT2B, EFCAB7, EFNB1, EVC, EVC2, FBLN1, FBXW11, FGFR2, GCH1, GLI1, GLI2, GLI3, HOXA13, HOXA@, HOXD13,
HYLS1, IFT122, IFT140, IFT172, IFT38, IFT52, IFT80, IHH, IKZF1, INPP5E, IQCE, KIAA0586, KIF7, LCA5, LMBR1, LZTFL1, MIPOL1, MKKS, MKS1, MSX1, MSX2, NEK1, NPHP3, NRXN1, OFD1,
PAX3, PDE6D, PIK3CA, PIK3R2, PITX1, PTEN, RAB23, ROR2, SALL1, SCLT1, SDCCAG8, SHH, SLC6A1, SLC6A11, SOX9, SUFU, TBC1D32, TBX3, TCOF1, TCTN2, TCTN3, TMC1, TMEM107, TMEM216, TMEM231,
TMEM67, TRIM32, TTC8, USP9X, WDR19, WDR35, WNT10B, WNT7A, XYLT1, ZNF141, ZSWIM6

Gene list: Polydactyly
